Disease: Norrie disease
Species: Danio rerio
Database: Alliance of Genome Resources disease annotations
Description: A syndrome characterized by degenerative and proliferative changes of the neuroretina resulting in congenital blindness along with progressive mental disorders in about 50% of patients and sensorineural deafness in about 33% of patients, and that has material basis in mutation in the NDP gene on chromosome Xp11.
Identifier: DOID:0060844
Synonyms: Anderson-Warburg syndrome; atrophia bulborum hereditaria; Congenital Progressive Oculo-Acoustico-Cerebral Degeneration; Episkopi blindness; Fetal Iritis Syndrome; ND
Parent terms: is a West syndrome; is a X-linked recessive disease; is a blindness; is a nervous system disease
Evidence codes: IEA electronic annotation

Associated genes (2):
- fzd4 (frizzled class receptor 4): implicated via orthology, IEA based on Fzd4 (Mmu)
- ndp (norrin cystine knot growth factor NDP): implicated via orthology, IEA based on NDP (Hsa), Ndp (Mmu)
